spermatogenic failure 7
Rattus norvegicus, Rat Genome Database disease ontology annotations

A spermatogenic failure that is characterized by autosomal recessive inheritance of impaired or absent sperm motility and increased incidence of morphologically abnormal sperm that has material basis in mutation in the CATSPER1 gene on chromosome 11q13.

Identifier: DOID:0070173
Synonyms: CATSPER1-related male infertility; CATSPER1-related nonsyndromic male infertility; CATSPER-related nonsyndromic male infertility; MIAR; MIM:612997; SPGF7
Parent terms: is a autosomal recessive disease; is a spermatogenic failure; is a Asthenozoospermia
Evidence codes: ISO sequence orthology

Genes annotated directly (3):
- Strc (stereocilin): ISO from CTD; ISO from ClinVar PMID:21078986
- Catsper2 (cation channel, sperm associated 2): ISO from CTD
- Catsper1 (cation channel, sperm associated 1): ISO from CTD; ISO from OMIM; ISO from ClinVar PMID:19344877
